Organism: Rattus norvegicus
Source: Rat Genome Database Pathway Ontology annotations
Evidence codes: IDA direct assay; IEA electronic annotation; IMP mutant phenotype; TAS traceable author statement

Genes annotated directly (4):
- Pak1 (p21 (RAC1) activated kinase 1): TAS PMID:9779826; IEA from KEGG
- Shc1 (SHC adaptor protein 1): IDA PMID:12837289
- Tsc2 (TSC complex subunit 2): IMP PMID:14612383
- Erbb2 (erb-b2 receptor tyrosine kinase 2): IMP PMID:16168116

Genes annotated directly: IEA from KEGG (260):
Nr4a1, Hspa2, Akt1, Tp53, Dusp10, Cacna2d1, Dusp16, Mapk8, Pdgfrb, Mapk7, Cacna2d4, Tgfb2, Ecsit, Rps6ka5, Mras, Pak2, Hspa1b, Pdgfra, LOC120102456, Fgfr3, Cacng5, Crk, Fgf7, Mapkapk5, Kras,
Pla2g4a, Fgf13, Mapk1, Fgf18, Elk1, Akt3, Ntrk1, Hras, Fgf20, Cacna1a, Tgfb3, Tgfbr1, Map2k3, Map3k13, Rps6ka2, Ikbkg, Cacng4, Atf2, Rps6ka6, Cdc42, Pla2g2d, Nf1, Prkacb, Nfatc4, Hspb1,
Fgf21, Ntrk2, Dusp2, Cacna2d3, Taok2, Stk3, Jun, Ptpn5, Map2k2, Egf, Il1r2, Rasa1, Map2k5, Pla2g1b, Fgf23, Prkaca, Mapk3, Fgfr4, Rap1a, Ntf4, Ppp3cc, Stmn1, Cacna1s, Cacng1, Bdnf,
Map2k6, Fgf22, Mapk8ip1, Pla2g4b, Mapk13, Il1a, Myc, Cacng3, Casp3, Prkca, Max, Map3k11, Map4k3, Dusp5, Fgf19, Faslg, Mknk2, Map3k20, Taok1, Cacng6, Cacna1g, Gadd45a, Ikbkb, Cacna1i, Map3k7,
Fgf10, Pla2g12a, Mapk8ip3, Flnb, Nfkb1, Pla2g3, Ppm1b, Mapk12, Prkcb, Cacng2, Ngf, Dusp6, Traf2, Raf1, Pla2g12b, Fgf4, Mapk10, Ppp3ca, Pla2g4e, Map4k2, Mknk1, Fgf1, Srf, Mef2c, Mapkapk3,
Pla2g2c, Cd14, Fgf2, Arrb2, Gna12, Map2k1, Mos, Tgfbr2, Chp1, Nfkb2, Flnc, Fgf16, Dusp3, Mapk14, Rasgrf1, Pla2g2a, Grb2, Fos, Il1b, Cdc25b, Cacnb1, Ppp3r2, Rps6ka1, Fgfr2, Cacnb4,
Flna, Hspa8, Traf6, Fgf17, Map4k4, Fgf6, Ptprr, Dusp7, Mapkapk2, Cacnb3, Mapk9, Ptpn7, Fgf14, Rac1, Map3k12, Dusp22, Pdgfa, Ntf3, Map3k14, Taok3, Cacnb2, Jund, Ppp5c, Ddit3, Fgf9,
Rasa2, Map3k2, Prkcg, Fgfr1, Cacna1d, Mapk11, Rela, Gadd45g, Ppm1a, Nfatc2, Dusp14, Sos1, Rasgrp3, Pdgfb, Rapgef2, Tnf, Map4k1, Rasgrp4, Nras, Pla2g10, Fgf11, Cacna1f, Stk4, Fgf3, Mecom,
Nlk, Ccdc88b, Elk4, Ppp3cb, Cacna1e, Akt2, Fgf5, Rras2, Hspa1a, Prkx, Arrb1, Rps6ka3, Braf, Map2k7, Atf4, Pla2g5, Cacng8, Rras, Cacng7, Rac2, Cacna1b, Map2k4, Mapk8ip2, Chp2, Egfr,
Pla2g4f, Chp1l1, Il1r1, Chuk, Pla2g6, Rasgrp2, Tgfb1, Dusp8, Map3k4, Map3k1, Ppp3r1, Map3k3, Crkl, Cacna2d2, Hspa1l, Dusp1, Fgf8, Rasgrp1, Cacna1h, Map3k8, Map3k6, Gadd45b, Rasgrf2, Dusp4, Sos2,
Mapt, Cacna1c, Daxx, Pla2g2f, Gng12, Tnfrsf1a, Fgf12, Fas, Rap1b, Dusp9

Further genes annotated to more specific terms (34):
Camk2b, Irf1, Calm2, Ptk2b, Cdon, Rps6ka4, Map3k21, Map3k5, Tab1, Pebp1, Ksr1, Calm1, Dusp19, Gper1, Dlk1, Sh2d2a, Ksr2, Map3k9, Spag9, Smad1, Map3k10, Txn1, Atm, Ccm2, Adm,
Prkcd, Calm3, Bnip2, Araf, Rapgef1, S1pr1, Wnk1, Ppm1d, Tab2

Pathway: mitogen activated protein kinase signaling pathway
The mitogen-activated protein kinase pathway groups several serine/threonine protein kinase mediated cascades in response to a number of extracellular stimuli. A characteristic feature of these cascades is the presence of at least three kinases in series leading to the activation of a multifunctional MAP kinase.
Identifier: PW:0000007
Parent terms: is a signaling pathway; is a serine/threonine-specific kinase mediated signaling pathway
Child terms with annotated genes: the extracellular signal-regulated Raf/Mek/Erk signaling pathway (31); stress-regulated MAPK signaling pathway (69); altered mitogen activated protein kinase pathway (6); Erk5 MAPK signaling pathway (6)
